Organism: Homo sapiens
Source: Harmonizome dataset GO Cellular Component Annotations 2025
Set type: cellular component
Association: gene-cellular component associations from curated gene annotations
Measurement: association by literature curation

Genes (10):
- ATP1A2 (ATPase Na+/K+ transporting subunit alpha 2)
- ATP1A3 (ATPase Na+/K+ transporting subunit alpha 3)
- ATP1A4 (ATPase Na+/K+ transporting subunit alpha 4)
- ATP1B1 (ATPase Na+/K+ transporting subunit beta 1)
- ATP1B2 (ATPase Na+/K+ transporting subunit beta 2)
- ATP1B3 (ATPase Na+/K+ transporting subunit beta 3)
- ATP4B (ATPase H+/K+ transporting subunit beta)
- FXYD1 (FXYD domain containing ion transport regulator 1)
- FXYD2 (FXYD domain containing ion transport regulator 2)
- FXYD4 (FXYD domain containing ion transport regulator 4)

Gene list: sodium:potassium-exchanging ATPase complex
Sodium:potassium-exchanging ATPases are tetrameric proteins, consisting of two large alpha subunits and two smaller beta subunits. The alpha subunits bear the active site and penetrate the membrane, while the beta subunits carry oligosaccharide groups and face the cell exterior. (Gene Ontology, GO_0005890)
Link: http://amigo.geneontology.org/amigo/term/GO:0005890
